Bupropion_degradation
Mus musculus, PANTHER Pathway, Enrichment Map gene sets

Identifier: P05729
Note: members projected from human orthologs

Genes (1):
- Cyp2b10 (cytochrome P450, family 2, subfamily b, polypeptide 10)
